Organism: Homo sapiens
Source: Alliance of Genome Resources disease annotations
Evidence codes: IAGP association of genotype and phenotype; IEA electronic annotation

Associated genes (1):
- CDKL5 (cyclin dependent kinase like 5): implicated via orthology, IEA based on Cdkl5 (Mmu) | implicated, IAGP; IAGP PMID:22264704; IAGP PMID:22678952

Disease: developmental and epileptic encephalopathy 2
A developmental and epileptic encephalopathy characterized by X-linked dominant inheritance of seizure onset in the first months of life, intellectual disability, and poor motor control that has material basis in mutation in the CDKL5 gene on chromosome Xp22.
Identifier: DOID:0080467
Synonyms: atypical Rett Syndrome, CDKL5-related; CDKL5-RELATED DISORDER; DEE2; early infantile epileptic encephalopathy 2; EIEE2; ISSX2
Parent terms: is a early infantile epileptic encephalopathy; is a X-linked dominant disease; is a developmental and epileptic encephalopathy; is a Rett syndrome
